# pyrimidine nucleotide import into mitochondrion

Organism: Canis lupus familiaris
Source: Gene Ontology annotations
Aspect: biological process
Evidence codes: IBA biological aspect of ancestor; IEA electronic annotation

The process in which a pyrimidine nucleotide is transported across the mitochondrial inner membrane, into the mitochondrial matrix.

Genes annotated directly (2):
- SLC25A33 (solute carrier family 25 member 33): involved in, IBA; IEA
- SLC25A36 (solute carrier family 25 member 36): involved in, IBA; IEA

Identifier: GO:1990519
Synonyms: mitochondrial pyrimidine nucleotide import
Parent terms: is a pyrimidine nucleotide transport; is a pyrimidine-containing compound transmembrane transport; is a nucleotide transmembrane transport
